Curated Gene Ontology annotations of one organism
Evidence codes: EXP inferred from experiment

alpha-bisabolene synthase activity (molecular function, GO:0052681)
- ag1 (Alpha-bisabolene synthase): enables, EXP PMID:9618485; enables, EXP PMID:22153510

Organism: Abies grandis
